Rab GDP-dissociation inhibitor activity
Gallus gallus, Gene Ontology annotations

Prevents the dissociation of GDP from the small GTPase Rab, thereby preventing GTP from binding.

Identifier: GO:0005093
Parent terms: is a GDP-dissociation inhibitor activity
Aspect: molecular function
Evidence codes: IBA biological aspect of ancestor; IEA electronic annotation

Genes annotated directly (1):
- GDI1 (GDP dissociation inhibitor 1): enables, IEA; IBA
